FHL3
Homo sapiens, Harmonizome dataset Pathway Commons Protein-Protein Interactions

four and a half LIM domains 3. The protein encoded by this gene is a member of a family of proteins containing a four-and-a-half LIM domain, which is a highly conserved double zinc finger motif. The encoded protein has been shown to interact with the cancer developmental regulators SMAD2, SMAD3, and SMAD4, the skeletal muscle myogenesis protein MyoD, and the high-affinity IgE beta chain regulator MZF-1. This protein may be involved in tumor suppression, repression of MyoD expression, and repression of IgE receptor expression. Two transcript variants encoding different isoforms have been found for this gene. [provided by RefSeq, Aug 2011] (NCBI Entrez Gene Database, 2275)

Link: http://www.ncbi.nlm.nih.gov/gene/2275
Set type: interacting protein
Association: protein-protein associations from low-throughput or high-throughput protein-protein interaction data
Measurement: association by data aggregation

Genes (34):
ACTB ADAMTSL4 AIMP2 CDC25B CDC42EP1 CNNM3 CORO1A CREB1 CTBP2 ECT2 FHL2 FHL5 ITGA7 KLF3 KLF8 LASP1 LNX1 MAPK1 MED15 MTUS2 MZF1 PAK5 PHC2 RAD21 RBM42
RFX6 SMAD2 SMAD3 SMAD4 SREBF2 SRF SRGN TRIP6 UBC
